Set: CTCF_MEL cell line_mm9_1
Species: Mus musculus (genes given as human orthologs)
Database: Harmonizome dataset ENCODE Transcription Factor Binding Site Profiles
Set type: transcription factor binding site profile
Association: gene-transcription factor binding site profile associations by binding of transcription factor near transcription start site of gene in cell line
Measurement: transcription factor DNA-binding by ChIP-seq

Genes (2165):
AAAS, AACS, AAGAB, AAK1, AAMDC, AAMP, AANAT, AARS2, AATF, ABAT, ABCA1, ABCA2, ABCA3, ABCA7, ABCB10, ABCB4, ABCB7, ABCB8, ABCB9, ABCC1, ABCC10, ABCC4, ABCC5, ABCC8, ABCD1,
ABCD3, ABCD4, ABCE1, ABCF1, ABCF2, ABCG1, ABHD1, ABHD10, ABHD11, ABHD12, ABHD13, ABHD14A, ABHD14B, ABHD15, ABHD16A, ABHD17A, ABHD17B, ABHD17C, ABHD18, ABHD5, ABHD8, ABI1, ABL1, ABL2, ABLIM3,
ABR, ABT1, ABTB1, ABTB2, ACAA1, ACAA2, ACAD10, ACAD11, ACAD9, ACADS, ACADSB, ACADVL, ACAP2, ACAP3, ACAT1, ACBD3, ACBD4, ACBD6, ACCS, ACCSL, ACD, ACE, ACER2, ACER3, ACHE,
ACIN1, ACLY, ACO1, ACOT11, ACOT13, ACOT2, ACOT7, ACOT9, ACOX1, ACP6, ACRBP, ACSF2, ACSF3, ACSL3, ACSL6, ACSS2, ACTB, ACTG1, ACTL6A, ACTL6B, ACTN1, ACTN4, ACTR10, ACTR1A, ACTR1B,
ACTR2, ACTR3, ACTR5, ACTR8, ACVR1B, ACVR2A, ACVR2B, ACY1, ACYP1, ACYP2, ADA, ADAM10, ADAM12, ADAM15, ADAM17, ADAM32, ADAM9, ADAMTS16, ADAMTS17, ADAMTS20, ADAMTS3, ADAMTSL2, ADAMTSL4, ADAMTSL5, ADAP1,
ADAR, ADAT2, ADCK1, ADCK2, ADCK5, ADCY1, ADCY6, ADCY7, ADCY9, ADD1, ADD2, ADGRB1, ADGRB2, ADGRF3, ADGRL1, ADGRV1, ADH1A, ADHFE1, ADIPOR1, ADISSP, ADK, ADM2, ADNP, ADNP2, ADO,
ADORA2A, ADORA2B, ADPGK, ADPRHL1, ADPRM, ADPRS, ADRA2A, ADRA2B, ADRA2C, ADRB2, ADRM1, ADSL, ADSS1, ADSS2, AEBP2, AFAP1L2, AFF1, AFF4, AFMID, AFTPH, AGAP2, AGAP3, AGBL3, AGBL5, AGFG1,
AGFG2, AGGF1, AGK, AGL, AGO1, AGO2, AGO4, AGPAT1, AGPAT2, AGPAT3, AGPS, AGRN, AGTPBP1, AGTRAP, AHCTF1, AHCYL1, AHCYL2, AHDC1, AHI1, AHNAK, AHSA1, AIF1, AIF1L, AIFM1, AIFM3,
AIP, AIPL1, AIRE, AJAP1, AJM1, AK3, AK4, AKAP1, AKAP10, AKAP11, AKAP13, AKAP14, AKAP8L, AKAP9, AKIP1, AKIRIN1, AKIRIN2, AKR1B1, AKR1E2, AKR7A2, AKT1, AKT1S1, AKT2, AKTIP, ALAD,
ALAS1, ALDH16A1, ALDH18A1, ALDH1L2, ALDH3A2, ALDH5A1, ALDH7A1, ALDH8A1, ALDH9A1, ALDOA, ALG10B, ALG11, ALG12, ALG13, ALG14, ALG5, ALG6, ALKBH2, ALKBH4, ALKBH5, ALKBH7, ALMS1, ALOX12, ALOX12P2, ALOXE3,
ALPK1, ALPL, ALS2, ALYREF, AMD1, AMD1P2, AMDHD1, AMDHD2, AMFR, AMH, AMIGO1, AMIGO3, AMMECR1, AMMECR1L, AMN, AMPD2, AMPD3, AMZ2, ANAPC10, ANAPC11, ANAPC13, ANAPC16, ANAPC2, ANAPC7, ANGPT1,
ANGPTL4, ANGPTL6, ANK3, ANKFY1, ANKHD1, ANKIB1, ANKLE1, ANKLE2, ANKMY2, ANKRA2, ANKRD10, ANKRD11, ANKRD12, ANKRD13A, ANKRD13B, ANKRD13C, ANKRD13D, ANKRD16, ANKRD17, ANKRD2, ANKRD24, ANKRD27, ANKRD28, ANKRD33, ANKRD34B,
ANKRD35, ANKRD37, ANKRD39, ANKRD40, ANKRD42, ANKRD44, ANKRD46, ANKRD50, ANKRD52, ANKRD6, ANKRD63, ANKRD9, ANKS1A, ANKS3, ANKZF1, ANLN, ANO10, ANO6, ANO8, ANP32A, ANP32B, ANP32E, ANTXR1, ANTXR2, ANXA11,
ANXA2, ANXA5, ANXA6, AOC2, AOX1, AP1AR, AP1B1, AP1G1, AP1M1, AP1M2, AP1S2, AP2A1, AP2A2, AP2B1, AP3B1, AP3M1, AP3S1, AP4B1, AP4E1, AP4M1, AP4S1, AP5B1, AP5M1, AP5S1, APAF1,
APBA1, APBA3, APBB3, APC, APEH, APEX2, APH1B, API5, APLF, APLP2, APMAP, APOA1, APOB, APOBEC2, APOBEC3B, APOE, APOL2, APOLD1, APOO, APPBP2, APPL1, APPL2, APTX, AQP11, AQP8,
AQR, ARCN1, ARF3, ARF4, ARF5, ARF6, ARFGAP3, ARFGEF1, ARFGEF2, ARFIP2, ARFRP1, ARGLU1, ARHGAP1, ARHGAP10, ARHGAP11A, ARHGAP12, ARHGAP17, ARHGAP19, ARHGAP21, ARHGAP26, ARHGAP27, ARHGAP30, ARHGAP33, ARHGAP35, ARHGAP39,
ARHGAP40, ARHGAP9, ARHGDIA, ARHGDIG, ARHGEF1, ARHGEF11, ARHGEF12, ARHGEF16, ARHGEF25, ARHGEF39, ARHGEF40, ARID1A, ARID1B, ARID2, ARID3A, ARID4A, ARID4B, ARID5B, ARIH1, ARIH2, ARK2N, ARL1, ARL10, ARL13B, ARL14EP,
ARL15, ARL2, ARL2BP, ARL3, ARL4A, ARL5A, ARL5B, ARL5C, ARL6IP1, ARL6IP4, ARL6IP5, ARL6IP6, ARL8A, ARL8B, ARMC10, ARMC5, ARMC7, ARMC8, ARMC9, ARMH3, ARPC1A, ARPC1B, ARPC2, ARPC3, ARPC4,
ARPC5, ARPC5L, ARRB1, ARRB2, ARRDC1, ARRDC2, ARRDC3, ARSB, ARSG, ART1, ART4, ARTN, ARV1, ASAP1, ASAP3, ASB15, ASB16, ASB18, ASB4, ASB6, ASB7, ASCC1, ASCL4, ASCL5, ASF1A,
ASF1B, ASGR1, ASIC1, ASL, ASNS, ASNSD1, ASPH, ASPHD1, ASRGL1, ASS1, ASTE1, ASXL1, ASXL2, ATAD1, ATAD2, ATAD2B, ATAD3A, ATCAY, ATE1, ATF1, ATF2, ATF3, ATF4, ATF5, ATF6B,
ATF7IP, ATG101, ATG12, ATG13, ATG14, ATG16L1, ATG16L2, ATG2A, ATG2B, ATG3, ATG4B, ATG5, ATG9A, ATG9B, ATL1, ATL2, ATM, ATMIN, ATN1, ATOH8, ATOX1, ATP11A, ATP11B, ATP11C, ATP13A2,
ATP13A3, ATP1A1, ATP1B3, ATP2A2, ATP2B1, ATP2C2, ATP5F1C, ATP5F1D, ATP5MC2, ATP5ME, ATP5MF, ATP5MJ, ATP5PB, ATP5PD, ATP5PF, ATP6AP2, ATP6V0B, ATP6V0D1, ATP6V0E2, ATP6V1A, ATP6V1B2, ATP6V1C1, ATP6V1D, ATP6V1E1, ATP6V1G1,
ATP6V1G2, ATP7A, ATP7B, ATP8A1, ATP8B1, ATP8B2, ATP8B3, ATPAF1, ATPAF2, ATR, ATRAID, ATRIP, ATRN, ATRNL1, ATRX, ATXN1, ATXN10, ATXN1L, ATXN2, ATXN2L, ATXN3, ATXN7, ATXN7L1, ATXN7L2, ATXN7L3,
ATXN7L3B, AUH, AUP1, AURKAIP1, AVEN, AVL9, AVPR1A, AVPR1B, AXIN1, AZI2, AZIN1, AZIN2, B2M, B3GALT4, B3GALT6, B3GAT2, B3GAT3, B3GLCT, B3GNT1, B3GNT2, B3GNT3, B3GNT7, B3GNT8, B3GNT9, B4GALNT1,
B4GALT1, B4GALT2, B4GALT5, B4GALT7, B9D1, B9D2, BABAM2, BACC1, BACH1, BAD, BAG1, BAG2, BAG3, BAG4, BAG5, BAG6, BAHCC1, BAHD1, BAIAP2, BAK1, BAMBI, BANF1, BANP, BAP1, BARD1,
BARHL2, BASP1, BATF3, BAZ1A, BAZ1B, BAZ2A, BBC3, BBIP1, BBOF1, BBS1, BBS10, BBS12, BBS2, BBX, BCAP31, BCAR1, BCAS2, BCDIN3D, BCKDK, BCL11A, BCL11B, BCL2, BCL2L1, BCL2L11, BCL2L13,
BCL2L2, BCL3, BCL6B, BCL7A, BCL7B, BCL7C, BCL9, BCLAF1, BCLAF3, BCORL1, BCS1L, BDH2, BECN1, BEND3, BEST1, BET1L, BHLHE40, BHLHE41, BICD2, BICDL1, BICDL2, BID, BIRC3, BIRC6, BIVM,
BKGD, BLM, BLMH, BLOC1S1, BLOC1S3, BLVRA, BLVRB, BMF, BMI1, BMP1, BMP2K, BMP8A, BMPR1A, BMPR2, BMS1, BNIP2, BNIP3L, BOD1L1, BOLA1, BOLA2, BOLA3, BORCS6, BPI, BPIFA2, BPTF,
BRAF, BRAP, BRCA2, BRD1, BRD2, BRD3, BRD4, BRD7, BRD8, BRD9, BRF1, BRI3BP, BRIP1, BRIX1, BRK1, BRMS1L, BRPF1, BRPF3, BRWD1, BRWD3, BSCL2, BSG, BSN, BSND, BST2,
BSX, BTAF1, BTBD10, BTBD16, BTBD18, BTBD2, BTBD6, BTBD7, BTBD8, BTC, BTF3, BTG1, BTG3, BTN1A1, BTNL10P, BTRC, BUB1, BUD13, BUD31, BYSL, BZW1, BZW2, C10orf88, C10orf90, C11orf58,
C11orf68, C11orf71, C11orf86, C11orf91, C12orf43, C12orf56, C12orf57, C12orf60, C14orf119, C14orf93, C15orf40, C15orf61, C16orf46, C16orf86, C16orf90, C17orf58, C17orf75, C17orf78, C18ORF21, C18orf54, C19orf12, C1GALT1, C1orf146, C1orf174, C1orf198,
C1orf35, C1orf50, C1orf52, C1QA, C1QBP, C1QC, C1QL4, C1QTNF9, C1R, C1RL, C21orf91, C2CD2, C2CD2L, C2CD3, C2CD4B, C2CD4C, C2CD4D, C2CD5, C2orf42, C2orf68, C2orf69, C3orf18, C3orf38, C3orf80, C4orf36,
C4orf51, C5orf15, C5orf22, C5orf24, C5orf63, C6orf118, C6orf136, C6orf47, C6orf62, C6orf89, C8G, C8orf33, C8orf58, C8orf82, C9orf40, C9orf43, C9orf72, C9orf78, C9orf85, CA13, CA14, CA2, CAAP1, CAB39, CAB39L,
CABIN1, CABLES2, CABP1, CABP2, CABYR, CACFD1, CACNA1G, CACNA1S, CACNB1, CACNB3, CACNG2, CACNG5, CACNG7, CACTIN, CACUL1, CACYBP, CAD, CADM4, CAGE1, CALCA, CALCOCO2, CALM1, CALM2, CALM3, CALR,
CALY, CAMK1D, CAMK2G, CAMK2N2, CAMKK1, CAMKK2, CAMKMT, CAMKV, CAMSAP1, CAMSAP2, CAMSAP3, CAMTA1, CAMTA2, CAND1, CAND2, CANX, CAP2, CAPN1, CAPN12, CAPN2, CAPN5, CAPN7, CAPN8, CAPRIN1, CAPZA1,
CAPZA2, CAPZB, CARD9, CARHSP1, CARM1, CARNMT1, CARS1, CARS2, CASC3, CASD1, CASK, CASKIN1, CASKIN2, CASP2, CASP3, CASP6, CASP7, CASP9, CATSPER2, CATSPER4, CBARP, CBFA2T2, CBFA2T3, CBFB, CBL,
CBLC, CBLL1, CBLN1, CBX2, CBX3, CBX4, CBX5, CBX6, CBX7, CBX8, CBY1, CC2D1B, CCAR2, CCBE1, CCDC102A, CCDC106, CCDC107, CCDC110, CCDC112, CCDC124, CCDC126, CCDC127, CCDC134, CCDC137, CCDC138,
CCDC142, CCDC157, CCDC17, CCDC171, CCDC177, CCDC181, CCDC186, CCDC28A, CCDC38, CCDC42, CCDC47, CCDC59, CCDC6, CCDC62, CCDC71L, CCDC73, CCDC74A, CCDC77, CCDC83, CCDC85B, CCDC85C, CCDC88A, CCDC88B, CCDC88C, CCDC9,
CCDC92, CCDC93, CCDC97, CCDC9B, CCHCR1, CCIN, CCL1, CCL25, CCM2, CCNA2, CCNB1, CCNB2, CCNC, CCND2, CCNDBP1, CCNE1, CCNE2, CCNF, CCNG2, CCNI, CCNJ, CCNK, CCNL1, CCNO, CCNT1,
CCNY, CCP110, CCPG1, CCR10, CCR4, CCSAP, CCSER2, CCT4, CCT5, CCT6B, CCT7, CD151, CD164, CD24, CD248, CD276, CD2AP, CD2BP2, CD300LD, CD300LG, CD320, CD47, CD55, CD6, CD7,
CD81, CD82, CD96, CD99L2, CDADC1, CDAN1, CDC123, CDC14A, CDC14B, CDC16, CDC25A, CDC25B, CDC27, CDC34, CDC37, CDC40, CDC42, CDC42BPA, CDC42BPG, CDC42EP1, CDC42EP2, CDC42EP3, CDC42EP4, CDC42SE1, CDC45,
CDC5L, CDC6, CDC73, CDCA2, CDCA4, CDCA5, CDCA7, CDCA7L, CDH10, CDH12, CDH22, CDH23, CDH24, CDH7, CDIPT, CDK1, CDK12, CDK13, CDK16, CDK17, CDK18, CDK19, CDK2, CDK20, CDK2AP1,
CDK2AP2, CDK5, CDK5R1, CDK5RAP1, CDK5RAP2, CDK5RAP3, CDK6, CDK8, CDK9, CDKL2, CDKL4, CDKL5, CDKN1B, CDKN1C, CDKN2A, CDKN2AIP, CDKN2B, CDKN2C, CDPF1, CDR2, CDR2L, CDS2, CDSN, CDT1, CDV3,
CDX2, CEACAM1, CEBPA, CEBPB, CEBPD, CEBPG, CECR2, CELF1, CELF5, CELF6, CELSR1, CELSR3, CEMIP, CENATAC, CENPB, CENPC, CENPE, CENPF, CENPI, CENPL, CENPM, CENPN, CENPP, CENPS, CENPV,
CENPW, CEP104, CEP120, CEP152, CEP162, CEP164, CEP170B, CEP290, CEP350, CEP41, CEP55, CEP57L1, CEP63, CEP70, CEP76, CEP78, CEP83, CEP85, CEP89, CEP95, CEPT1, CERCAM, CERK, CERS1, CERS2,
CERS4, CERS5, CFAP100, CFAP184, CFAP20, CFAP210, CFAP276, CFAP298, CFAP299, CFAP410, CFAP52, CFAP68, CFAP77, CFAP96, CFAP97D1, CFL1, CFL2, CFTR, CGGBP1, CGNL1, CGREF1, CGRRF1, CHADL, CHAF1A, CHAF1B,
CHAMP1, CHCHD1, CHCHD10, CHCHD7, CHCT1, CHD1, CHD1L, CHD3, CHD4, CHD6, CHD7, CHD9, CHEK2, CHERP, CHFR, CHIC2, CHIT1, CHKA, CHLSN, CHMP1A, CHMP1B, CHMP4B, CHMP5, CHMP6, CHMP7,
CHN1, CHP1, CHPF, CHRAC1, CHRM1, CHRM4, CHRM5, CHRNA9, CHRNB2, CHRNB4, CHRND, CHRNG, CHST11, CHST14, CHST15, CHST2, CHSY1, CHTF8, CHTOP, CHUK, CIAO1, CIAPIN1, CIART, CIB1, CIB2,
CIC, CIDEB, CIMAP2, CIMIP5, CINP, CIPC, CIRBP, CIROZ, CISD2, CISD3, CISH, CITED2, CITED4, CIZ1, CKAP4, CKLF, CLASP1, CLASP2, CLASRP, CLBA1, CLCC1, CLCF1, CLCN2, CLCN3, CLCN4,
CLCN5, CLDN1, CLDN12, CLDN3, CLDN7, CLEC18A, CLEC2D, CLEC4G, CLHC1, CLIC1, CLIC4, CLINT1, CLIP1, CLIP2, CLK2, CLK3, CLK4, CLMB, CLN5, CLN6, CLOCK, CLPB, CLPP, CLPTM1, CLPTM1L,
CLSTN2, CLTA, CLTC, CLU, CLUH, CLYBL, CMAS, CMC1, CMC2, CMIP, CMPK2, CMTM3, CMTM4, CMTM6, CMTM7, CMTM8, CNBD2, CNBP, CNDP2, CNEP1R1, CNIH1, CNIH2, CNIH4, CNKSR2, CNN2,
CNNM1, CNNM2, CNNM3, CNNM4, CNOT1, CNOT10, CNOT11, CNOT2, CNOT3, CNOT6, CNOT8, CNP, CNPPD1, CNPY2, CNST, CNTNAP1, COA5, COA6, COA8, COASY, COCH, COG1, COG2, COG3, COG4,
COG5, COG7, COG8, COIL, COL13A1, COL1A1, COL1A2, COL26A1, COL5A3, COL6A2, COL9A2, COMMD3, COMMD4, COMT, COMTD1, COPA, COPG1, COPG2, COPRS, COPS3, COPS5, COPS7A, COPS7B, COPZ1, COPZ2,
COQ10B, COQ2, COQ5, COQ7, COQ9, CORIN, CORO1B, CORO1C, CORO2A, COX11, COX14, COX15, COX18, COX19, COX20, COX4I1, COX6A1, COX7A2L, COXFA4L3, CPAP, CPD, CPEB1, CPEB2, CPEB3, CPEB4,
CPED1, CPLANE1, CPLX1, CPLX2, CPNE2, CPNE4, CPNE8, CPOX, CPPED1, CPSF1, CPSF2, CPSF4, CPSF6, CPSF7, CPT1A, CPT2, CPTP, CPZ, CR1L, CRAMP1, CRAT, CRB2, CRB3, CRBN, CREB1,
CREB3, CREB3L1, CREBBP, CREBL2, CREBRF, CREBZF, CRELD1, CRELD2, CRH, CRHR1, CRIP1, CRIP2, CRISP2, CRK, CRLF2, CRLF3, CRLS1, CRNKL1, CROCC, CRTAC1, CRTAP, CRTC1, CRTC2, CRTC3, CRY1,
CRY2, CRYBB3, CRYZ, CRYZL1, CSDC2, CSDE1, CSF1, CSF2RA, CSF3, CSF3R, CSHL1, CSK, CSMD3, CSNK1A1, CSNK1D, CSNK1G1, CSNK1G3, CSNK2A1, CSNK2A2, CSNK2B, CSPP1, CSRNP2, CSRP1, CST3, CST6,
CSTF2, CSTL1, CTBP1, CTBP2, CTBS, CTC1, CTCF, CTDNEP1, CTDSP1, CTDSP2, CTDSPL, CTDSPL2, CTHRC1, CTNNA1, CTNNA3, CTNNAL1, CTNNB1, CTNNBIP1, CTNNBL1, CTPS1, CTPS2, CTSA, CTSB, CTSC, CTSL,
CTSO, CTTN, CTTNBP2NL, CTU2, CTXN1, CUEDC1, CUEDC2, CUL1, CUL3, CUL4A, CUL5, CUL7, CUTC, CUX1, CUX2, CWC27, CWF19L2, CWH43, CXCL12, CXCL2, CXCL3, CXCR1, CXCR4, CXorf38, CXXC1,
CYB561, CYB561A3, CYB561D1, CYB5D2, CYB5R1, CYB5R3, CYBA, CYBRD1, CYC1, CYCS, CYFIP1, CYFIP2, CYGB, CYLD, CYP19A1, CYP1A1, CYP1B1, CYP21A2, CYP26A1, CYP27A1, CYP27B1, CYP2U1, CYP2W1, CYP51A1, CYREN,
CYS1, CYSTM1, CYTH1, CYTH2, CYTH4, D2HGDH, DAB1, DACT3, DAG1, DAGLA, DAGLB, DALRD3, DAND5, DAP3, DAPK1, DAPK2, DAPK3, DARS1, DARS2, DAXX, DAZAP1, DAZAP2, DAZL, DBF4, DBNDD2,
DBNL, DBP, DBT, DCAF10, DCAF13, DCAF15, DCAF17, DCAF5, DCAF6, DCAF7, DCAF8, DCBLD1, DCBLD2, DCK, DCLRE1A, DCLRE1B, DCP1A, DCP1B, DCP2, DCPH1, DCTN1, DCTN2, DCTN5, DCTN6, DCTPP1,
DCUN1D1, DCUN1D2, DCXR, DDA1, DDAH2, DDB1, DDB2, DDHD1, DDHD2, DDI2, DDIAS, DDIT3, DDIT4, DDN, DDO, DDOST, DDR1, DDT, DDX11, DDX17, DDX18, DDX19A, DDX20, DDX21, DDX24,
DDX28, DDX31, DDX39A, DDX39B, DDX3X, DDX41, DDX42, DDX43, DDX46, DDX47, DDX5, DDX50, DDX51, DDX55, DDX59, DDX6, DECR2, DEDD, DEDD2, DEF6, DEF8, DEFB119, DEFB129, DEGS1, DEK,
DENND1A, DENND1B, DENND2D, DENND4A, DENND4B, DENND4C, DENND5A, DENND5B, DENND6B, DENR, DEPDC1B, DEPDC5, DEPDC7, DEPTOR, DERA, DERL1, DESI1, DESI2, DET1, DEXI, DFFB, DGAT1, DGCR2, DGCR6, DGCR8,
DGKD, DGKQ, DGKZ, DHCR7, DHFR, DHRS1, DHRS11, DHRS13, DHRS3, DHRS4, DHTKD1, DHX16, DHX29, DHX32, DHX33, DHX34, DHX36, DHX37, DHX58, DHX8, DHX9, DIABLO, DIAPH1, DICER1, DIDO1,
DIMT1, DIP2A, DIP2B, DIPK2A, DIRAS1, DIS3, DIS3L, DIS3L2, DISC1, DKC1, DKK4, DLAT, DLEC1, DLEU2, DLG1, DLG3, DLGAP5, DLK2, DLL3, DLL4, DLST, DLX1, DLX2, DLX3, DMAC2L,
DMAP1, DMBX1, DMTF1, DMTN, DMWD, DMXL1, DMXL2, DNA2, DNAAF1, DNAAF19, DNAAF4, DNAAF5, DNAAF9, DNAH1, DNAH2, DNAI1, DNAJA2, DNAJA4, DNAJB1, DNAJB12, DNAJB14, DNAJB2, DNAJB4, DNAJB5, DNAJC1,
DNAJC10, DNAJC11, DNAJC12, DNAJC13, DNAJC14, DNAJC16, DNAJC18, DNAJC2, DNAJC21, DNAJC22, DNAJC24, DNAJC25, DNAJC27, DNAJC3, DNAJC4, DNAJC5, DNAJC7, DNAJC8, DNAJC9, DNAL1, DNASE1L1, DNASE1L2, DNASE1L3, DNER, DNLZ,
DNM1, DNM1L, DNM2, DNMBP, DNMT3A, DNMT3B, DNMT3L, DNPEP, DNTTIP1, DNTTIP2, DOCK10, DOCK11, DOCK3, DOCK4, DOCK7, DOCK8, DOCK9, DOK1, DOK2, DOK4, DOK7, DOLK, DOLPP1, DONSON, DOP1A,
DOP1B, DORIP1, DOT1L, DPEP3, DPF1, DPF3, DPH1, DPH3, DPH7, DPM1, DPP8, DPP9, DPY19L1, DPY19L3, DPY19L4, DPY30, DPYSL3, DPYSL5, DR1, DRAM2, DRAP1, DRC12, DRC2, DRC8, DRD1,
DRD4, DRG1, DRG2, DROSHA, DSCR8, DSEL, DSTN, DSTYK, DTD1, DTL, DTNB, DTNBP1, DTWD2, DTX2, DTX3L, DTX4, DTYMK, DUOXA1, DUS1L, DUS2, DUS3L, DUS4L, DUSP1, DUSP10, DUSP11,
DUSP12, DUSP13B, DUSP14, DUSP16, DUSP23, DUSP28, DUSP3, DUSP4, DUSP5, DUSP6, DUSP7, DUSP8, DUT, DVL1, DVL2, DVL3, DYNC1H1, DYNC1LI1, DYNC1LI2, DYNLL1, DYNLT3, DYRK1A, DYRK1B, DYRK2, DYRK3,
E2F1, E2F2, E2F3, E2F4, E2F5, E2F6, E2F8, EAF2, EAPP, EARS2, EBF4, EBPL, ECD, ECHDC1, ECT2, ECT2L, EDA, EDAR, EDEM1, EDEM3, EDN1, EDRF1, EEA1, EED, EEF1A1,
EEF1D, EEF1E1, EEF2, EEF2K, EEF2KMT, EEFSEC, EFCAB11, EFCAB14, EFCAB6, EFEMP2, EFHD2, EFNA1, EFNA2, EFNA3, EFNA4, EFNA5, EFNB1, EFNB2, EFR3A, EFR3B, EFTUD2, EGFL8, EGLN1, EGLN2, EGLN3,
EGR1, EGR2, EGR3, EHBP1, EHBP1L1, EHD1, EHD2, EHD3, EHHADH, EHMT1, EHMT2, EID1, EID2, EID2B, EIF1, EIF1AD, EIF1AX, EIF1B, EIF2AK1, EIF2AK3, EIF2B2, EIF2B4, EIF2B5, EIF2S1, EIF2S3,
EIF3A, EIF3B, EIF3C, EIF3D, EIF3E, EIF3F, EIF3G, EIF3I, EIF3L, EIF3M, EIF4A1, EIF4A2, EIF4A3, EIF4B, EIF4E, EIF4E2, EIF4EBP1, EIF4EBP2, EIF4ENIF1, EIF4G1, EIF4G2, EIF4G3, EIF4H, EIF5, EIF5A,
EIF5A2, EIF5B, EIF6, ELAC1, ELAVL1, ELAVL3, ELAVL4, ELF1, ELF3, ELF4, ELF5, ELK3, ELK4, ELL2, ELMO3, ELMOD2, ELN, ELOVL1, ELOVL4, ELOVL6, ELOVL7, ELP2, ELP5, ELP6, EMC1,
EMC10, EMC6, EMC7, EMC8, EMC9, EMD, EME2, EMG1, EMILIN2, EML2, EML3, EML4, EML5, EML6, EMP3, EMSY, ENC1, ENDOD1, ENDOG, ENDOV, ENKD1, ENKUR, ENO1, ENO2, ENO3,
ENOPH1, ENPP1, ENTPD5, ENTPD6, EOGT, EOMES, EP300, EP400, EPB41L2, EPC1, EPC2, EPHA1, EPHA4, EPHB1, EPHB3, EPHB6, EPM2A, EPN1, EPN2, EPOR, EPPIN, EPS15, EPS15L1, ERAP1, ERBB3,
ERBIN, ERC1, ERCC1, ERCC4, ERCC5, ERCC6L, ERCC8, ERF, ERGIC1, ERH, ERI1, ERI2, ERI3, ERICH6B, ERLIN1, ERLIN2, ERMAP, ERMP1, ERN1, ERO1A, ERO1B, ERP27, ERP29, ERP44, ERRFI1,
ESAM, ESCO1, ESD, ESF1, ESPN, ESPNL, ESR2, ESRP1, ESRP2, ESRRA, ESS2, ESX1, ESYT1, ESYT2, ETAA1, ETF1, ETHE1, ETNK1, ETS1, ETS2, ETV2, ETV3, ETV4, ETV5, ETV6,
EVA1B, EVA1C, EVI5L, EVPL, EWSR1, EXD1, EXD2, EXO5, EXOC2, EXOC4, EXOC5, EXOC6, EXOC6B, FAAP100, FAAP20, FAAP24, FAM174C, FAM241A, FAM241B, FERRY3, FIMP1, FLACC1, FMC1, FNDC10, FNDC11,
FYB2, GET3, GOLM2, GON7, GPAT3, GPAT4, GRK2, HAPSTR1, HPF1, HROB, IFT38, ILRUN, INAVA, INTS11, INTS13, INTS15, INTS6L, KAT14, KNL1, KYAT3, LIAT1, LRMDA, LTAP1, MACIR, MAIP1,
MAPDA, MEIOC, METTL26, MIA2, MICOS13, MIDEAS, MISO1, MIX23, MOSMO, MTRES1, NAXD, NAXE, NCBP3, NKAPD1, NOCT, NOPCHAP1, ODR4, PGGHG, PIERCE1, PIERCE2, PRMT2IP, PRXL2C, RAB5IF, RBIS, REX1BD,
RIMOC1, RIOX1, RMC1, RMP64, RTRAF, RUSF1, SAMTOR, SELENOI, SGF29, SPINDOC, SPMAP1, SPMIP4, SPRING1, STUM, SVBP, TEDC1, TEKTIP1, TLE5, TMEM121B, TMEM250, TMEM266, TMEM267, TMEM268, TRIR, TRMO,
TSPOAP1, TWNK, UQCC4, UTP25, UTP4, VMA22, VPS26C, VPS35L, VPS50, VSIR, XTBD1, YJU2, ZFTA, ZFTRAF1, ZNG1A
